Arthrofibrosis
Homo sapiens, DisGeNET, all sources

UMLS: C1142253
Class: Disease or Syndrome

Score below 0.1, mostly text-mined (17):
ACLY, PTGS2, ACTA1, ACTB, BMP2, CD68, CTNNB1, DCN, IL1A, LGALS3, MT-CO2, RLN2, TAC1, BECN1, GDF15, XYLT1, MTCO2P12
